SYNCRIP (synaptotagmin binding cytoplasmic RNA interacting protein)
Homo sapiens, ChIP-Atlas target genes

Method: ChIP-seq peaks within 1 kb of the transcription start site, averaged over public experiments; at most 1,000 genes are listed

Genes ranked by mean peak score (4):
- MTRNR2L8 (MT-RNR2 like 8 (pseudogene))
- IQSEC3 (IQ motif and Sec7 domain ArfGEF 3)
- TP53 (tumor protein p53)
- AANAT (aralkylamine N-acetyltransferase)
